Organism: Mus musculus
Source: DoRothEA, low-confidence levels D and E
Confidence scale: A (highest, curated) to E (lowest, predicted from motifs or co-expression)

Confidence E, negative mode of regulation (479):
Rlf, Dbf4, Usp36, Phlda1, Bcl10, Nfkbid, 2510002D24Rik, Alas2, H2bc21, Ampd2, Defa40, Zcchc2, Nabp1, Ube2b, Ptk6, Acot1, Ffar2, Cd99l2, Sorl1, Slc25a37, Rgs18, Cysrt1, Fyb1, Tnfaip3, Tmem154,
Oxsr1, Map4k4, Defa29, Tlr2, Trip10, Dnah17, Defa39, Stx6, Usp5, Cyp3a57, Cyp3a41a, Vmp1, 1110038F14Rik, Il18rap, Baiap2l1, Cops7a, Ces2b, Pip4p1, Arln, Lrrfip2, Hba-a1, Ppp1r15a, Bcl2a1a, Sertad2, Hilpda,
Rit1, Vnn1, Bcl2a1d, Defa20, Atp6v1c2, Defa17, Pirb, Bcl2a1c, Cdc42se1, Atad2b, Rlim, Plekha8, Ces2e, Cmtm2b, Jmjd6, Vdr, Dnaja4, Peli1, Grhl1, Mapkap1, Isg20, B4galt4, Cyp3a44, Afdn, Zswim6,
AY761185, Hif1a, Stxbp2, Ceacam10, Abhd17b, Flvcr1, Padi2, Rnf24, Bcl2a1b, Necap1, Map3k9, Itpkc, Defa33, Tceal9, Limk2, Cyth1, Ntng2, Rnf122, Strn, Hnrnpa3, Slc16a6, Ces2g, Bmp2, Wdfy1, Ivns1abp,
Il22ra1, Ptbp3, Kif21b, Acot3, Tcp11l2, Cd7, Rnf222, Trpm6, Pnrc2, Plbd1, Hps6, Ces2c, Ticam1, Lilra6, Ppp1r15b, Crisp1, Mal, Mpzl3, Aqp9, C9orf72, Kdm7a, Ift22, Capza1, Ctnnd1, Pira2,
Zfp764, Pfkfb4, Fam53c, Plekhm1, Nufip2, Coxfa4l3, Otud1, Rsrc2, Gtpbp2, Ubap1, Defa36, Defa2, Abhd17c, Ccnk, Defa30, Defa35, Rel, Btg1, Ier3, Hmox1, Hba-a2, Slc16a3, Smn1, P2ry2, Rmnd5a,
Rnf149, Ca13, Slc12a6, Ndfip2, Acat1, Adgrg3, Kdm5b, Porcn, Defa37, Tmem109, C2cd2l, R3hdm4, Eef1akmt1, Cd300a, Slc4a1, Dennd2c, Dhx34, Mboat2, Taf1d, Defa22, Slc20a1, Tmem41b, Ptpn2, Rasgef1b, Clec4d,
Grpel2, Ccdc71, Ccdc51, Uimc1, Nfe2l2, Pim1, Defa42, Mall, Mlkl, Arg1, Rnd1, Nuak2, Usp15, Tmem71, Senp5, Lipn, Naa25, Gtf2h5, Hk2, Ybx3, Dusp5, Urod, Gatad2b, Tnfsf9, Nampt,
Cxcr2, Areg, Myo1e, Cdk17, Mrps17, Ndel1, Osbpl2, Cxcr1, Arl5b, Ankrd37, Ces2f, Crybg2, Stx3, Ttc39b, Tex261, Defa3, Ark2n, Traf4, Bag3, Gpd2, Traf6, Pmaip1, Cstb, Il2rg, Defa31,
Acox1, Heca, Csf3r, Cyp3a13, Acot5, B4galt3, Rybp, Tgif1, Lpar2, Ccl20, Slc30a7, Ldhal6b, Cyp2c55, Arhgap9, Baz1a, Gprc5a, Rwdd2b, Arl4c, Ptp4a1, Defa23, Itprip, Pgm3, Mmp25, Jak3, Tmem220,
Defa27, Piga, Mcl1, Rhpn2, Dtx2, Gch1, Ceacam2, Htatsf1, Csnk1e, Dnajc30, R3hcc1, Ifrd1, Chac1, Ceacam1, Gk, Npc1, Cytip, Arhgap26, Dusp2, Ptgs2, Ccnl1, Cnot9, Ugcg, Lmo7, Mctp2,
Rcor1, Defa43, Tom1, Slc2a1, Agtpbp1, Gpcpd1, Lilra5, Zfp764l1, Adipor1, Arf6, Yod1, Zfand2a, Cxcr4, Cyp3a16, Atxn7, Cst7, Gla, U2af1, Hbegf, Cyp3a25, Edn2, Sinhcaf, Mideas, Padi4, Usp6nl,
Hcar2, H2bc14, Dcun1d3, D930020B18Rik, Acsl1, Ero1a, Fbxl13, Adam8, Pygl, Cyp3a11, Aar2, Sat1, Capza1b, Ces2a, Pbp2, Atg9b, Noct, Cdkn1a, Arrdc3, Dnajb4, B3gnt5, Pag1, Ipmk, Eif4a1, H2bc18,
Serpinb2, Ptprh, Ddx47, Lrrc47, Zfat, Sema4a, Cyp3a41b, Ereg, Cdhr2, Ppp4r1, Inava, Sell, Aoah, Rnf39, Zfp560, Slc26a8, Cmtm2a, Defa32, Kifbp, Fosl2, Liph, Basp1, Nfe2, Snapc5, Zdhhc18,
Prok2, Mark3, Defa34, Mboat7, Ecm1, Ranbp9, Cyrib, Tbc1d2, Srsf3, Riok3, Abhd5, Edem1, F5, Etnk1, Slk, Defa24, Rnf114, Zfp36, Plaur, Srgn, Spint1, Srpk1, Zbtb21, Zfp689, Galnt2l,
Patl1, Lsmem1, Mefv, Tut7, Arfip2, Rgs2, Cda, Rab8b, Usp32, Chic2, Kcnj15, Upp1, Cyp4f18, H3f3b, Defa38, Kcnk1, Defa5, Alox12, Snhg4, Pard6b, Relt, Fmnl1, Pskh1, Ostf1, Tle3,
Pnma1, Atp11b, Marchf5, C5ar1, Scaf4, Setd5, Prdm1, Otulin, Uba6, Gtpbp1, Osm, Acot2, Emp1, Vnn3, Nkrf, Defa21, Nup58, Plac8, Adh5, Ppard, Lamb3, Zbtb43, Fcgr4, Ptprc, Arrb2,
Cpeb4, Gan, Fam25a, Qpct, Il1rn, Dnajb6, Gna13, Pfkfb3, Fem1c, Lcp2, Mospd1, Clk3, Acvr1b, Mgam, Wdr26, Dedd2, Styk1, Katnbl1, Angptl3, Cyp3a59, Sdcbp2, Tor1aip2, Ubc, Maff, Ptpre,
Defa26, Atf3, B3gnt8, Ddit3, Ell, Ppbp, Ehd2, Trem1, Pten, Defa28, Elf3, Dnajb1, Hal, Itgax, Galnt2, Odc1, Pglyrp1, S100a8, Plxnc1, Ets2, Defa41, Jsrp1, Ppp1r3b, Crisp3, Defa25,
Mrps23, Nfil3, Chordc1, Dgka

Confidence E, positive mode of regulation (1):
- Tert (telomerase reverse transcriptase)

Transcription factor: Mxd1 (MAX dimerization protein 1)
